# positive regulation of fibroblast apoptotic process (GO:2000271)

Organism: Rattus norvegicus
Source: miEAA, GO Annotations indirect mature

microRNAs (3):
rno-miR-221-3p, rno-miR-24-3p, rno-miR-222-3p
